ALLANTODAPSONE
Homo sapiens, Probes & Drugs

Targets (4):
- CYP3A4 (cytochrome P450 family 3 subfamily A member 4): biochemical pActivity 5.7
- MAPK1 (mitogen-activated protein kinase 1): biochemical pActivity 5.3
- PRMT1 (protein arginine methyltransferase 1): biochemical pActivity 5.77
- RMTA: biochemical pActivity 5.08
